# hypomyelinating leukodystrophy 7

Organism: Rattus norvegicus
Source: Rat Genome Database disease ontology annotations
Evidence codes: ISO sequence orthology; ISS sequence or structural similarity

A hypomyelinating leukodystrophy characterized by autosomal recessive inheritance of hildhood onset of progressive motor decline manifest as spasticity, ataxia, tremor, and cerebellar signs, as well as mild cognitive regression that has material basis in homozygous or compound heterozygous mutation in the POLR3A gene on chromosome 10q22.

Genes annotated directly (7):
- Cdh1 (cadherin 1): ISO from ClinVar PMID:25326637
- Chek2 (checkpoint kinase 2): ISO from ClinVar PMID:15095295
- Elmod3 (ELMO domain containing 3): ISO from ClinVar PMID:24039609
- Polr3a (RNA polymerase III subunit A): ISO from CTD; ISO from OMIM; ISO from ClinVar PMID:16199547; 1 more
- Polr3b (RNA polymerase III subunit B): ISO from CTD; ISO from ClinVar PMID:16199547
- Tgfbr2 (transforming growth factor, beta receptor 2): ISO from ClinVar PMID:25326637
- Tymp (thymidine phosphorylase): ISO from ClinVar PMID:25326637

Identifier: DOID:0060794
Synonyms: 4H leukodystrophy 1; 4H syndrome; ADDH; ataxia, delayed dentition, and hypomyelination; ataxia-delayed dentition-hypomyelination syndrome; odontoleukodystrophy; dentoleukoencephalopathy
Parent terms: is a autosomal recessive disease; is a hypomyelinating leukodystrophy; is a anodontia; is a hypogonadism; is a Ataxia
